# Myopia 22, Autosomal Dominant

Organism: Homo sapiens
Source: Rat Genome Database disease ontology annotations
Evidence codes: IAGP association of genotype and phenotype

Genes annotated directly (1):
- PRIMPOL (primase and DNA directed polymerase): IAGP from ClinVar; IAGP from OMIM; IAGP from ClinVar PMID:25741868

Identifier: DOID:9003490
Synonyms: MYP22
Parent terms: is a myopia
